Gene list: CDC15
Organism: Saccharomyces cerevisiae
Source: YeastEnrichr library PPI Hubs BioGRID 2018
Set type: interaction partners of the named gene

Genes (58):
PSK1, IPL1, YIG1, KIN82, SAT4, BCK1, RPO21, SPC29, HRK1, HSP82, SSK22, HEK2, DUN1, TPK3, GLE2, APD1, RIM11, CDC13, CDC14, SIT4, ANB1, GSY2, SKS1, SLI15, ROD1,
NUD1, SSB2, RPP2B, GUS1, FRK1, KNS1, CDC5, PRK1, AIM10, DBP8, MKK1, ISW1, ATG4, CRM1, GRX1, TEM1, CLA4, NAB2, CCR4, MPS1, CDC15, IKS1, FMP48, MCK1, PRR2,
RBG2, IRE1, KIN4, VMA1, TOS1, DBF2, MOB1, LFT1
